cystinuria pathway
Rattus norvegicus, Rat Genome Database Pathway Ontology annotations

An autosomal condition resulting from impaired epithelial transport of cystine and dibasic amino acids in the proximal renal tubule. It is further classified based on differences in the genetic basis of the disorder.

Identifier: PW:0002214
Synonyms: cystinuria disease pathway
Parent terms: is a inborn error of renal tubular transport pathway
Evidence codes: ISO sequence orthology

Genes annotated directly: ISO from SMPDB (33):
Aqp1, Aqp2, Aqp3, Atp1a1, Atp1a2, Atp1a3, Atp1a4, Atp1b1, Atp1b2, Atp1b3, Atp1b4, Clcnka, Fxyd2, Nr3c2, Scnn1a, Scnn1b, Scnn1g, Slc12a1, Slc12a3, Slc12a6, Slc14a2, Slc1a1, Slc22a2, Slc22a6, Slc38a4,
Slc3a1, Slc3a2, Slc6a20a, Slc7a5, Slc7a6, Slc7a7, Slc7a8, Slc7a9
